Organism: Mus musculus
Source: miEAA, miRBase Seed family mature

microRNAs (1):
mmu-miR-9769-5p

microRNA set: GGCACAG
